Organism: Rattus norvegicus
Source: Gene Ontology annotations
Aspect: biological process
Further genes annotated only to more specific terms: 1548
Evidence codes: IEA electronic annotation

Genes annotated directly: involved in, IEA (15):
Add1, Ccn1, Cd40, Flt1, Mul1, Notch4, Nrg1, Pik3cd, Prkca, Prkcb, Rreb1, Runx1, Runx2, Runx3, Tgfbr2

GO term: positive regulation of developmental process
Any process that activates or increases the rate or extent of development, the biological process whose specific outcome is the progression of an organism over time from an initial condition (e.g. a zygote, or a young adult) to a later condition (e.g. a multicellular animal or an aged adult).
Identifier: GO:0051094
Synonyms: up regulation of developmental process; up-regulation of developmental process; upregulation of developmental process
Parent terms: is a positive regulation of biological process; is a regulation of developmental process
Regulates: positively regulates developmental process
Child terms with annotated genes: positive regulation of germinal center formation (5); positive regulation of mitochondrial fusion (8); positive regulation of mammary gland epithelial cell proliferation (8); positive regulation of embryonic development (23); positive regulation of cell differentiation (1061); positive regulation of epidermis development (35); positive regulation of isotype switching (31); positive regulation of retinal cell programmed cell death (1); positive regulation of muscle organ development (25); positive regulation of developmental growth (239); positive regulation of hair follicle development (12); positive regulation of nervous system development (366); positive regulation of epithelial cell proliferation involved in prostate gland development (3); positive regulation of dendritic spine development (72); positive regulation of cartilage development (33); positive regulation of sclerotome development (1); positive regulation of biomineral tissue development (57); positive regulation of neuron projection regeneration (20); positive regulation of synapse maturation (9); positive regulation of mitochondrial fission (23); positive regulation of kidney development (11); positive regulation of animal organ morphogenesis (42); positive regulation of neuron projection arborization (8); positive regulation of dendrite development (23); positive regulation of trophoblast cell migration (7); positive regulation of lymphangiogenesis (6); positive regulation of muscle tissue development (25); positive regulation of stem cell population maintenance (15); positive regulation of bone development (2); positive regulation of lactation (20); positive regulation of vasculature development (219); positive regulation of adipose tissue development (16); positive regulation of cardiac ventricle development (1); positive regulation of lung alveolus development (2); positive regulation of apoptotic process involved in development (8); positive regulation of vascular associated smooth muscle cell dedifferentiation (3); positive regulation of morphogenesis of an epithelium (42); positive regulation of branching morphogenesis of a nerve (2); positive regulation of artery morphogenesis (9); positive regulation of gonad development (14); positive regulation of determination of dorsal identity (3); positive regulation of mammary stem cell proliferation (1); positive regulation of myotome development (1); positive regulation of blood microparticle formation (4); positive regulation of mesoderm development (4); positive regulation of ovarian follicle development (4); positive regulation of lamellipodium morphogenesis (6); positive regulation of optic nerve formation (1); positive regulation of mesenchymal cell proliferation involved in ureter development (3); positive regulation of anterior head development (2); positive regulation of metanephric ureteric bud development (1)
